myofibrillar myopathy 10
Caenorhabditis elegans, Alliance of Genome Resources disease annotations

A myofibrillar myopathy characterized by onset of muscle pain, cramping, and exercise fatigue in the first or second decades of life that has material basis in homozygous or compound heterozygous mutation in the SVIL gene on chromosome 10p11.23.

Identifier: DOID:0112108
Synonyms: MFM10; SVIL-RELATED CONDITION
Parent terms: is a autosomal recessive disease; is a myofibrillar myopathy
Evidence codes: IEA electronic annotation

Associated genes (1):
- viln-1 (HP domain-containing protein): implicated via orthology, IEA based on SVIL (Hsa)
